# Mesenchymal cancer

Organism: Homo sapiens
Source: miEAA, MNDR precursor

microRNAs (12):
- hsa-mir-335
- hsa-mir-505
- hsa-mir-200c
- hsa-mir-99a
- hsa-mir-141
- hsa-mir-182
- hsa-mir-100
- hsa-mir-429
- hsa-mir-29c
- hsa-mir-200b
- hsa-mir-200a
- hsa-mir-29a
